# circular smooth muscle

Organism: Homo sapiens
Source: Harmonizome dataset TISSUES Text-mining Tissue Protein Expression Evidence Scores
Set type: tissue
Association: protein-tissue associations from automated text-mining of biomedical literature
Measurement: association by text-mining

The inner layer of the muscular coat. (BRENDA Tissue and Enzyme Source Ontology, BTO_0005213)

Genes (99):
VIP, TAC1, GUCY2C, NPR1, TACR2, CACNB3, NTS, PPP1R14A, TACR1, MLN, PLA2G4C, NPPC, SCN5A, PTGR1, DNAH8, TACR3, NEDD8, HMOX2, MLNR, ADRB3, CASS4, CCK, GAST, NPY, PLCB3,
DAPK3, NKX3-1, RND2, RBMS1, CSN3, PLA2G5, KCNB2, CCKAR, CNR1, ANO1, ARHGEF12, HTR3A, NPS, GNAQ, EDN1, CALCA, ST8SIA4, RND3, CHAT, HTR4, GRP, CNOT2, PTGS2, SST, AASDHPPT,
KCNE2, PLCB1, MYLK, KNG1, ADRA1D, SLC8A1, ADM, HSH2D, RXFP1, NPPA, ASPA, P4HTM, PPP1R12A, ENTPD1, PTGIR, DECR1, EDNRA, ENTPD2, GSN, PLN, IFITM1, OXTR, PDE5A, THOP1, ARF1,
DLG1, NR2F2, GAL, CALM3, CALM2, CALM1, EDN2, TRPC5, RIPK4, NOL3, LMNB1, S100G, GCGR, SERPINB3, CLDN11, KCNE1, GJA1, PTGDS, CHRM2, NFKBIB, HDAC4, MPO, NPR3, PYY
